Organism: Homo sapiens
Source: Enrichr library CCLE Proteomics 2020
Set type: proteins with high abundance in a cell line or tissue by mass spectrometry
Resource: https://portals.broadinstitute.org/ccle

Genes (720):
YWHAG, PPCS, NACA, SH2D3A, BRK1, WASH6P, CHMP3, AKAP9, ARHGEF3, VPS28, FMN1, PSMD5, CNOT7, DHFR, PNP, EPS8, DLGAP5, PSPH, GLRX3, RHEB, RWDD4, ZFAND5, STK39, EIF4H, NCS1,
SORD, TRAK2, PHPT1, IFT27, SBF1, HPRT1, UBE2E2, HIP1, WDR70, TUBB3, AIDA, HS1BP3, PDE4DIP, DAP, RBKS, PSMC2, ARHGAP22, RPAP2, ARHGDIB, SPAST, RICTOR, SPR, ANXA11, AHCYL2, VWA5A,
PRXL2B, XIAP, TSLIG1, MIB2, TRMT5, UBL4A, ALAD, PSME1, PTPN12, GOLPH3, SHPK, LZTFL1, NTAN1, TUBA1B, AQP1, PTER, USP15, IQGAP3, APRT, NGLY1, RNF34, MTPN, MYL6B, ELOB, ANXA1,
ZIC2, PHKA1, SH3BGRL, LRRFIP2, ARPC1B, MLST8, VPS29, MOS, CZIB, GSKIP, MLH1, WIPI2, CHMP7, IMPA2, PDE2A, MAP3K5, MUC21, ESPN, TSN, BAG6, EXOC5, GNB1L, SACK1A, TTL, LYPLA2,
WIPF2, ANKRD13A, ANOS1, COPS7B, ARIH2, WASL, PFDN1, ADSS2, NANS, DMGDH, CHRNE, PDE4A, ARHGEF12, MAP3K2, GIGYF1, VAV2, VPS8, NUDT1, GIMAP2, ANKRD28, ARF6, AK1, PTPN23, AFTPH, MAP3K9,
TP53I3, YWHAQ, TKT, NACA4P, TTC4, UNC45B, VPS13D, PYGL, VDR, PEF1, ZNRF1, CWF19L1, XAGE1A, YWHAH, SDSL, EPPK1, PRF1, RAPH1, PSMD10, NUCKS1, GSS, AKNA, GSN, PCSK1N, MT1G,
RAD23B, THUMPD1, ICAM2, BPNT1, CLIC2, FEZ2, AARS1, DNAJC2, CNKSR1, HEBP1, DYNC1I2, UBE2L3, USP25, ARHGEF10, DCLRE1C, PLS3, GAPDHS, UBE2D4, MYO6, STRN3, HSH2D, NAA50, ACP1, TAB3, UBE2NL,
UBA1, CKS1B, ACTR3B, TP53RK, UBE2V1, PDAP1, MCM3, PRKAR2A, TPRKB, RAP1GDS1, F8A1, FBP2, DCTN3, GEMIN7, MAPK14, STK25, DYNC1LI1, PLIN3, ELOC, VSTM2L, SEMA3B, POLE4, IGBP1, HDHD3, FHOD3,
GARS1, RPS6KB1, DCTD, UBE2V2, CLIP1, CC2D1A, PPM1B, DNAAF10, MORC4, IMPA1, TWF1, UBE2K, ADPRS, TRMT10A, SCYL2, ARPC2, HEBP2, TRAPPC2, CAPN2, IMPDH1, ZC3H6, DEF8, SMS, HMOX1, CERT1,
GMFB, CEP55, SYNRG, DBI, AHSA1, ANKS1B, FOXJ3, CAPZA2, TWF2, LRSAM1, MCM4, CYP7B1, PPP1R9A, ADGRF5, FABP3, TAOK3, PPP1R12C, CASP8, LPP, TTC21A, PTGR1, CTU2, PDCD6IP, LGALS1, PURB,
SEPTIN7, PAXX, SOWAHC, CTPS2, OAT, SEPTIN11, BLVRA, ZFYVE1, SGIP1, NUDT5, MVK, PKN1, HSPA14, DGKD, DOP1A, MCM5, ZMIZ1, PSAT1, WDHD1, BOLA2, CASP6, RTEL1, PTK2, UROD, MTHFD1,
TRIP10, ACTR1B, FAH, SFN, ZFAND6, DAB2IP, EEIG1, PDE12, DNAJC9, PACSIN2, S100A13, TPI1, MAPKAPK2, RPS6KA1, CPPED1, UBA3, FAM221A, GNPNAT1, LPIN1, EDEM3, RPS6KA3, DBR1, SPRR1B, COL22A1, NUDCD3,
MCOLN3, RIMS1, KPNA6, XPA, ENO1, TTLL12, QNG1, PTPA, PACS2, CDC37, TACC3, HYPK, HIF1AN, NAMPT, PDXK, SCLY, CLIP2, USP19, RAD54L2, PARP10, C14orf119, CRKL, ADGRE5, TBC1D23, SLCO2A1,
PAN3, KCTD12, LTA4H, ARFGAP3, GLO1, PSMD9, BIN3, MAST4, BCR, PIK3IP1, ASAH1, ADI1, TBCEL, RNPEP, BEND5, BRAF, MAP7D1, CMPK1, IDH1, PKN2, NUDT18, OLA1, ALKBH4, UBQLN1, CX3CL1,
TSC1, OGA, APPL1, ZSWIM8, ARFGEF1, RTL8C, TOLLIP, YWHAZ, PPP1R7, CEP41, GMPPB, DTYMK, XYLB, PDLIM2, EEF1A1P5, GLUL, STS, ACAP2, NEK9, TSG101, TICAM1, JOSD1, NKD2, UBE2N, CPNE2,
ZNF430, CAPNS1, TYW5, CEACAM6, PPP4R1, PGLS, PEA15, FAM133B, GSPT1, RGS10, MAB21L4, MAPK10, MT2A, SCEL, WDR44, AVL9, ARIH1, USP16, LRRC20, SNX4, EIF4EBP2, CBY1, GPSM1, DENND3, UBXN6,
SPAG9, GAMT, RPE, MCTS1, RAD23A, HMGB3, RPS29, MGLL, RPA3, RANBP1, ATG3, PXK, BCL10, CAPN6, CARD10, UBA6, ARPC5L, FIGNL1, TP53BP2, PON1, AKR1A1, EEF1A2, EIF4E, MROH1, WBP2,
MOB4, FAM50A, CNOT4, ERICH1, GALNT12, FPGS, TSNAX, NIBAN2, RAF1, PAIP1, PGP, SNX16, NPC2, KRCC1, FOXK1, MVD, TBC1D8B, RNF223, SKOR1, CCM2, FBLN7, TRAPPC1, ARHGAP12, INPP4A, UBE2E3,
GGA1, TAX1BP3, S100A6, MYL6, PTMA, TSC2, RNF4, TANK, MYD88, DTX2, PPA1, TNKS2, ZNF562, BTF3L4, TXLNA, ACYP1, ZNG1A, ZNF816, PITPNM3, FBP1, SURF2, BIRC2, EXOC7, VAC14, CAMKK2,
ASL, ARHGEF10L, IL1R1, CTH, ATG7, SPTB, RAPGEF1, GSTT2, PNMA2, CAMSAP1, CUTC, ZNF213, DENND10, FHAD1, TLR9, FKBP4, EXOC1, OTUD4, ALKBH8, N4BP1, CAP1, CSTB, DHX58, FHIT, NPEPPS,
RRM2, MEGF9, GSTO1, SNX24, EXOC3, NAA30, SEPTIN10, MAPKAP1, TTLL5, YWHAE, ZNF598, NEK1, CASP2, IL37, CCDC186, ARF5, CDC42EP3, CHMP2B, PSME2, CRBN, ZNF28, OSGEP, ARPC3, MYL12A, ABRACL,
PLEKHG2, CNOT2, ZNF888, DBNL, TRIM23, TSC22D2, TRIOBP, PFDN6, ZNF282, GLTP, EEF1AKMT2, ANXA7, VPS37A, ARCN1, DFFA, ACBD7, CKS2, TAB1, CDC42EP1, PSMC4, C7orf25, SCNN1B, HDAC6, LIMK1, RNF181,
C5orf22, SGMS2, GCA, BAG3, NACC1, TCEA3, COPE, GASK1B, KLHL20, PRKAB1, CXorf38, ARHGAP5, ZNF808, FNTB, RIMOC1, DNAAF2, BBS9, HABP4, MB, NR2C2AP, GOT1, LZIC, ACHE, DPYD, PAFAH1B3,
PSD3, SDR16C5, ASNS, SH3GLB2, DOHH, EPM2AIP1, TFE3, SAV1, EXOC6B, SNAP29, ERRFI1, CEP85, UPP1, PXN, VPS37B, PHKB, MYL9, PGAM1, RCC1L, BDH2, DEPDC1B, SEPTIN2, DYNLRB1, TUBB1, PGK2,
ORMDL2, NCK1, NAPSA, FAF1, CYTH3, PITPNB, ENOPH1, MT1L, CHPF2, DGKA, UGP2, MAGED1, CASP4, SH3BGRL3, ZNF836, STEAP4, UVSSA, PHACTR4, GALE, UBA5, DTX3L, UBAC1, VCPIP1, MLXIP, R3HDM1,
TES, ATXN7L3B, PEPD, ANKRD10, TRADD, CASP5, ACO1, STRAP, MIF, TOM1L1, CHMP1A, QRICH1, ITPKC, ACY1, DPP9, EXOC8, ZBTB20, TECPR1, ACTR3, SNX18, MEX3D, TRIM47, YARS1, PPM1G, ABRAXAS2,
C11orf68, GIT1, TUBB4B, NHLRC2, DENR, RPS6KA2, TFG, SEPTIN3, ADK, CC2D1B, MAPKAPK3, ABHD14B, RAD51AP1, CAB39, GMPPA, SRI, HSCB, ULK3, RPS6KA6, SBDS, PBDC1, HSPB1, S100A5, UGT2B11, APOL6,
FN3KRP, PUS10, ARHGEF26, PTGR2, TXN, ANKRD36, GFPT1, KRT72, PRDX2, PPP6R2, TXNDC17, UBQLN2, GYG1, WDR1, GPX1, CCDC25, SELENOO, PPP2R2D, SRM, PPM1A, ARRDC1, UBA7, NUDC, PRPS2, SZRD1,
C19orf33, ANP32B, TOM1, DNAJB1, DCAF6, CCDC77, TSC22D3, IRF2BPL, ENDOG, MAP2K2, MOCS2, SAMD12, CDKN2B, EEF2, STARD7, AAK1, SMURF1, INPP1, FAM114A1, CCDC6

Gene list: NCIH2291 LUNG TenPx16
